# TMEM41B

Organism: Homo sapiens
Source: miEAA, NPInter mature

microRNAs (102):
- hsa-miR-1224-3p
- hsa-miR-1244
- hsa-miR-1253
- hsa-miR-126-3p
- hsa-miR-1262
- hsa-miR-1276
- hsa-miR-128-3p
- hsa-miR-1283
- hsa-miR-1305
- hsa-miR-135b-5p
- hsa-miR-141-3p
- hsa-miR-144-3p
- hsa-miR-145-3p
- hsa-miR-146a-3p
- hsa-miR-155-3p
- hsa-miR-15a-3p
- hsa-miR-15b-3p
- hsa-miR-16-1-3p
- hsa-miR-186-3p
- hsa-miR-1911-3p
- hsa-miR-193a-3p
- hsa-miR-193b-3p
- hsa-miR-195-3p
- hsa-miR-199a-3p
- hsa-miR-199b-3p
- hsa-miR-200a-5p
- hsa-miR-200b-3p
- hsa-miR-200c-3p
- hsa-miR-205-3p
- hsa-miR-2054
- hsa-miR-216b-5p
- hsa-miR-221-3p
- hsa-miR-25-3p
- hsa-miR-27a-3p
- hsa-miR-27b-3p
- hsa-miR-300
- hsa-miR-302b-3p
- hsa-miR-302d-3p
- hsa-miR-3065-3p
- hsa-miR-30b-3p
- hsa-miR-31-3p
- hsa-miR-3121-3p
- hsa-miR-3125
- hsa-miR-3129-5p
- hsa-miR-3143
- hsa-miR-3144-3p
- hsa-miR-3153
- hsa-miR-3163
- hsa-miR-3167
- hsa-miR-3180-3p
- hsa-miR-335-3p
- hsa-miR-340-3p
- hsa-miR-367-3p
- hsa-miR-370-3p
- hsa-miR-371a-3p
- hsa-miR-373-3p
- hsa-miR-374a-3p
- hsa-miR-374b-3p
- hsa-miR-375-3p
- hsa-miR-380-3p
- hsa-miR-381-3p
- hsa-miR-382-5p
- hsa-miR-424-3p
- hsa-miR-4251
- hsa-miR-429
- hsa-miR-448
- hsa-miR-455-3p
- hsa-miR-495-3p
- hsa-miR-497-3p
- hsa-miR-513a-3p
- hsa-miR-519d-3p
- hsa-miR-520d-3p
- hsa-miR-524-3p
- hsa-miR-541-3p
- hsa-miR-545-3p
- hsa-miR-548a-3p
- hsa-miR-548c-3p
- hsa-miR-548e-3p
- hsa-miR-548f-3p
- hsa-miR-548k
- hsa-miR-548p
- hsa-miR-548x-3p
- hsa-miR-549a-3p
- hsa-miR-555
- hsa-miR-5688
- hsa-miR-580-3p
- hsa-miR-582-3p
- hsa-miR-583
- hsa-miR-590-3p
- hsa-miR-616-3p
- hsa-miR-629-3p
- hsa-miR-660-5p
- hsa-miR-6893-3p
- hsa-miR-7-1-3p
- hsa-miR-7-2-3p
- hsa-miR-758-3p
- hsa-miR-875-3p
- hsa-miR-876-3p
- hsa-miR-888-3p
- hsa-miR-892c-3p
- hsa-miR-935
- hsa-miR-96-3p
